Organism: Candida albicans SC5314
Source: Candida Genome Database phenotype annotations

Genes whose perturbation gives this phenotype (1):
- PDE2 (3',5'-cyclic-nucleotide phosphodiesterase): null, homozygous diploid, classical genetics PMID:14617167

Phenotype: resistance to chemicals: decreased (3',5'-cyclic AMP)
Parent terms: is a resistance to chemicals: decreased
